Organism: Homo sapiens
Source: Harmonizome dataset DISEASES Experimental Gene-Disease Association Evidence Scores 2025
Set type: disease
Association: gene-disease associations by integrating evidence from experimental studies
Measurement: genetic association by data aggregation from genome-wide association and other genetic association studies

Genes (24):
GSTM3, EPS8L3, GSTM5, CCDC3, OPTN, MCM10, TNFRSF11A, RIMS2, DPYS, DCSTAMP, PML, STOML1, ISLR2, LOXL1, GOLGA6A, RIN3, LGMN, SLC24A4, CNOT4, SLC13A4, NUP205, STMP1, CSF1, RELCH

Set: Hyperostosis
A bone remodeling disease that results in an abnormal growth of located_in bone. (Human Disease Ontology, DOID_205)
